Organism: Homo sapiens
Source: MSigDB 2026.2.Hs, GO biological process

Members (61):
COBL, IFT122, SCRIB, GPR161, TMEM107, PAX2, BBS4, SEMA3C, VANGL2, PHACTR4, PROX1, GLI2, MTHFR, CELSR1, DSP, INTU, SKI, PKD2, ALDH1A2, TSC2, TRAF6, BMP7, DEAF1, LRP2, ATP6AP2,
TRIM71, SLC39A12, MARCKS, WDPCP, PLXNB2, SSBP3, PKD1, FUZ, ARL13B, KDM2B, TGFB1, FOXB1, SEMA4C, DACT1, KAT5, TGFB2, PRICKLE1, LMO4, DLC1, PLXNA2, GRHL3, STIL, PTCH1, VASP, HES5,
FOLR1, MTHFD1, DVL1, GRHL2, RALA, ZNF358, BMP5, MTHFD1L, CHRD, BCL10, DVL2

Gene list: GOBP_NEURAL_TUBE_DEVELOPMENT
neural tube development
Exact source: GO:0021915
